GO term: regulation of establishment or maintenance of bipolar cell polarity
Species: Nakaseomyces glabratus CBS 138
Database: Gene Ontology annotations
Description: Any process that modulates the frequency, rate or extent of establishment or maintenance of bipolar cell polarity.
Identifier: GO:2000099
Parent terms: is a regulation of establishment or maintenance of cell polarity
Regulates: regulates establishment or maintenance of bipolar cell polarity
Child terms with annotated genes: regulation of establishment or maintenance of bipolar cell polarity regulating cell shape (6)
Aspect: biological process
Evidence codes: IEA electronic annotation

Genes annotated directly (2):
- CAGL0H07535g: acts upstream of or within, IEA
- CKA2 (casein kinase 2 catalytic subunit CKA2): acts upstream of or within, IEA

Further genes annotated to more specific terms (5):
- CAGL0C00517g
- CAGL0G08822g
- CAGL0K12606g
- CAGL0M10153g
- CBK1 (serine/threonine protein kinase CBK1)
